Secondary malignant neoplasm of digestive systems
Homo sapiens, Enrichr library PheWeb 2019

Set type: genes mapped to variants associated with a trait
Resource: http://pheweb.sph.umich.edu/

Genes (35):
AC011366.3, AL445989.1, AOAH, ARAP2, ATOSA, C8orf34, CA13, CDH8, CIBAR2, CPEB4, DMD, FLT4, HTATIP2, IGF1R, IRX5, JAKMIP1, JRKL, KCNMA1, MACROD2, MPV17L, NPAS3, NR4A2, NTM, OPCML, PAN3,
RGS7BP, RP11-1021N1.1, RP11-219B4.5, RP11-219B4.6, RYR1, SEL1L, SLC25A24, SLCO3A1, TIAM1, TLE4
